autosomal recessive chronic granulomatous disease 4
Xenopus tropicalis, Alliance of Genome Resources disease annotations

A chronic granulomatous disease characterized by autosomal recessive inheritance that has material basis in mutation in the CYBA gene on chromosome 16q24.2.

Identifier: DOID:0070193
Synonyms: autosomal recessive chronic granulomatous disease cytochrome b-negative; autosomal recessive cytochrome b-negative CGD; CGD4; CGD due to deficiency of the alpha subunit of cytochrome b; chronic granulomatous disease due to deficiency of CYBA; chronic granulomatous disease due to deficiency of the alpha subunit of cytochrome B
Parent terms: is a autosomal recessive disease; is a chronic granulomatous disease
Evidence codes: IEA electronic annotation

Associated genes (1):
- cyba (cytochrome b-245 alpha polypeptide): implicated via orthology, IEA based on CYBA (Hsa)
